Organism: Mus musculus
Source: Gene Ontology annotations
Aspect: biological process
Evidence codes: IMP mutant phenotype

Genes annotated directly (1):
- Nln (neurolysin (metallopeptidase M3 family)): acts upstream of or within, IMP (occurs in gastrocnemius muscle) PMID:24719333

Further genes annotated to more specific terms (3):
- Tbx1 (T-box 1)
- Cyp26b1 (cytochrome P450, family 26, subfamily b, polypeptide 1)
- Rbm24 (RNA binding motif protein 24)

GO term: regulation of skeletal muscle fiber differentiation
Any process that modulates the frequency, rate or extent of skeletal muscle fiber differentiation.
Identifier: GO:1902809
Parent terms: is a regulation of myotube differentiation; is a regulation of skeletal muscle cell differentiation
Regulates: regulates skeletal muscle fiber differentiation
Child terms with annotated genes: positive regulation of skeletal muscle fiber differentiation (3); regulation of tongue muscle cell differentiation (2)
